Organism: Macaca mulatta
Source: Gene Ontology annotations
Aspect: biological process
Evidence codes: IEA electronic annotation

Genes annotated directly: involved in, IEA (18):
EHD4 ROBO1 ADTRP MICALL1 AKT1 VEGFA EPHB4 EGR3 EFNB2 SRF GPLD1 MIA3 PIK3R3 SLIT2 NR4A1 CDH5 CLEC14A GREM1

GO term: cell migration involved in sprouting angiogenesis
The orderly movement of endothelial cells into the extracellular matrix in order to form new blood vessels involved in sprouting angiogenesis.
Identifier: GO:0002042
Parent terms: is a blood vessel endothelial cell migration; part of sprouting angiogenesis
